pupariation (GO:0035073)
Drosophila melanogaster, FlyEnrichr library GO Biological Process GeneRIF Predicted zscore

Set type: genes predicted for the term from their co-expression with genes already linked to it

Genes (65):
- 18w (18 wheeler)
- AdamTS-A (ADAM metallopeptidase with thrombospondin type 1 motif A)
- Apoltp (Apolipoprotein lipid transfer particle)
- Ask1 (Apoptotic signal-regulating kinase 1)
- beta-Spec (beta Spectrin)
- bowl (brother of odd with entrails limited)
- Bruce (BIR repeat containing ubiquitin-conjugating enzyme)
- bun (bunched)
- Cad96Ca (Cadherin 96Ca)
- Cad99C (Cadherin 99C)
- Cirl (Calcium-independent receptor for alpha-latrotoxin)
- Dad (Daughters against dpp)
- dally (division abnormally delayed)
- Dhc64C (Dynein heavy chain 64C)
- ds (dachsous)
- Dys (Dystrophin)
- EcR (Ecdysone receptor)
- Egfr (Epidermal growth factor receptor)
- esn (espinas)
- Fas3 (Fasciclin 3)
- fng (fringe)
- foxo (forkhead box, sub-group O)
- ft (fat)
- fw (furrowed)
- fz2 (frizzled 2)
- Gfat1 (Glutamine:fructose-6-phosphate aminotransferase 1)
- Gli (Gliotactin)
- if (inflated)
- kkv (krotzkopf verkehrt)
- klar (klarsicht)
- mbc (myoblast city)
- mew (multiple edematous wings)
- Mical (Molecule interacting with CasL)
- mirr (mirror)
- modSP (modular serine protease)
- mthl10 (methuselah-like 10)
- Ncc69 (sodium chloride cotransporter 69)
- Nf1 (Neurofibromin 1)
- Nrg (Neuroglian)
- Nrx-IV (Neurexin IV)
- par-1 (par-1)
- Pcf11 (Pcf11 cleavage and polyadenylation factor subunit)
- PKD (Protein Kinase D)
- Pkn (Protein kinase N)
- Plp (Pericentrin-like protein)
- poe (purity of essence)
- Ptp10D (Protein tyrosine phosphatase 10D)
- Rbcn-3A (Rabconnectin-3A)
- rhea (rhea)
- rols (rolling pebbles)
- sas (stranded at second)
- scrib (scribble)
- Ser (Serrate)
- shf (shifted)
- shot (short stop)
- Sik3 (Salt-inducible kinase 3)
- tkv (thickveins)
- Tnks (tankyrase)
- tud (tudor)
- Ubr3 (Ubr3 ubiquitin ligase)
- uif (uninflatable)
- vari (varicose)
- Wdr62 (WD repeat domain 62)
- wit (wishful thinking)
- wnd (wallenda)
